# abnormal neuroendocrine gland morphology

Organism: Mus musculus
Source: Mouse Genome Informatics, Mammalian Phenotype annotations of single-gene genotypes

any structural anomaly of any of the organized aggregations of cells that function as secretory or excretory organs and that release hormones in response to neural stimuli

Genes whose perturbation gives this phenotype (1):
- Rb1 (RB transcriptional corepressor 1): Rb1<tm1Brd>/Rb1<+> PMID:8134105

Further genes annotated to more specific terms (159):
Actn4, Adamts3, Aip, Alk, am, Anxa1, Arnt2, Ascl1, Atcay, Atg5, Atp11a, B4galt1, B9d2, Bbs5, Bmp4, Brd2, Brip1, Cacna2d2, Cacnb4, Capza2, Cdk4, Cdkn1b, Cdkn2c, Cga, Chd7,
Chgb, Chtop, Cirsr, Cmip, Coro1c, Crh, Cul9, Cycs, Cyp11a1, Cyp11b1, Ddr2, Dhx35, Disp1, Dmd, Dmxl2, Drd2, Duox2, dwt, Egln3, Egr1, Erbb3, Esr1, Fbn1, Fgf10, Fgf8,
Fgfr2, Foxc1, Foxo3, Fshr, Fuz, Gal, Gh, Ghr, Ghrh, Ghrhr, Gli3, Gsx1, H13, Helq, Hes1, Hesx1, Hhex, Hmx2, Hmx3, Hsd17b3, Igsf1, Insm1, Irs2, Isl1, Kifbp,
Kl, Lats1, Lep, Lhx3, Lhx4, Ltap1, Mark2, Mbd5, Men1, Morc2a, Msx1, Nbea, Ndst1, Neurod1, Nkx2-1, Nog, Npat, Npc1, Nr3c1, Nr5a1, Nsmf, Olfm1, Otp, Otx2, Pax8,
Pgap1, Phf6, Pitx1, Pitx2, Pomc, Pou1f1, Pou3f2, Prdm2, Prl, Prop1, Psph, Ptprs, Rala, Ret, Rfx4, Rgsc1033, Rint1, Rpgrip1l, Scg5, Serp1, Setd5, Sh2d3c, Sh3pxd2a, Sim1, Six1,
Six6, Slc20a2, Slc23a2, Slc25a20, Slc6a3, Smg9, Smpd3, Socs7, Sox2, Sox3, Stx1b, Sytl4, tb, Tbx19, Tcf7l2, Tcof1, Thrb, Tle5, Tpst2, Tpx2, Traf6, Trappc9, Trh, Trp53bp2, Trp73,
Tshr, Vamp2, Vax1, Vegfa, Vgf, Wdr11, Wnt4, Wwox, Zfp521

Identifier: MP:0000631
Parent terms: is a abnormal endocrine gland morphology
Child terms with annotated genes: abnormal pituitary gland morphology (134); abnormal neuroendocrine cell morphology (45); abnormal secretory circumventricular organ morphology (29)
